Organism: Homo sapiens
Source: Enrichr library PFOCR Pathways 2023
Set type: genes read from a pathway figure of a published paper
Resource: https://pfocr.wikipathways.org/

Genes (23):
- BCL6 (BCL6 transcription repressor)
- C1QB (complement C1q B chain)
- C2 (complement C2)
- CD28 (CD28 molecule)
- CD3E (CD3 epsilon subunit of T-cell receptor complex)
- DGKA (diacylglycerol kinase alpha)
- ENG (endoglin)
- FOS (Fos proto-oncogene, AP-1 transcription factor subunit)
- GATA3 (GATA binding protein 3)
- GATA4 (GATA binding protein 4)
- GFUS (GDP-L-fucose synthase)
- GPX3 (glutathione peroxidase 3)
- IGLL1 (immunoglobulin lambda like polypeptide 1)
- IGLL5 (immunoglobulin lambda like polypeptide 5)
- IL13 (interleukin 13)
- IL21 (interleukin 21)
- PIK3CG (phosphatidylinositol-4,5-bisphosphate 3-kinase catalytic subunit gamma)
- PLCB1 (phospholipase C beta 1)
- PTGS2 (prostaglandin-endoperoxide synthase 2)
- SERPINF1 (serpin family F member 1)
- STAT6 (signal transducer and activator of transcription 6)
- TFPI2 (tissue factor pathway inhibitor 2)
- TNFSF11 (TNF superfamily member 11)

Gene list: PMC7960940 F7
Study: PMC7960940
